GO term: establishment of cell polarity regulating cell shape
Species: Dictyostelium discoideum
Database: Gene Ontology annotations
Description: Any cellular process that results in the specification or formation of a polarized intracellular organization or cell growth pattern that regulates the shape of a cell.
Identifier: GO:0071964
Parent terms: is a establishment of cell polarity; is a establishment or maintenance of cell polarity regulating cell shape
Aspect: biological process
Evidence codes: IMP mutant phenotype

Genes annotated directly (1):
- pkaC (PKA family protein kinase): involved in, IMP (part of response to cAMP) PMID:28302905
